Gene list: Japanese encephalitis virus anchored core protein C
Species: Homo sapiens
Database: Enrichr library Virus-Host PPI P-HIPSTer 2020
Set type: human proteins that interact, or are predicted to interact, with a virus or viral protein
Resource: http://phipster.org/

Genes (36):
GRIN3A, RABGGTA, ILK, ANXA11, H2BC21, ANXA2, TAP1, NFKB1, GRB2, ING2, YWHAH, CUL3, YWHAB, SNX1, CUL1, YWHAE, SFN, VARS1, YWHAQ, BIRC2, BAG3, YWHAZ, STAT3, SNX6, MAFB,
APP, YWHAG, ANXA7, SRC, EP300, ESR1, MSN, CDKN2A, CTNNB1, BIRC3, GIT2
